GO term: hydro-lyase activity
Species: Gallus gallus
Database: Gene Ontology annotations
Description: Catalysis of the cleavage of a carbon-oxygen bond by elimination of water.
Identifier: GO:0016836
Parent terms: is a carbon-oxygen lyase activity
Child terms with annotated genes: aconitate hydratase activity (3); carbonate dehydratase activity (14); cystathionine beta-synthase activity (2); enoyl-CoA hydratase activity (11); fumarate hydratase activity (1); methylglutaconyl-CoA hydratase activity (1); phosphopyruvate hydratase activity (4); porphobilinogen synthase activity (1); pseudouridylate synthase activity (1); uroporphyrinogen-III synthase activity (1); 4-alpha-hydroxytetrahydrobiopterin dehydratase activity (2); GDP-mannose 4,6-dehydratase activity (1); dTDP-glucose 4,6-dehydratase activity (1); urocanate hydratase activity (1); cyanamide hydratase activity (1); (3R)-hydroxyacyl-[acyl-carrier-protein] dehydratase activity (1); glyoxalase III activity (2); methylthioribulose 1-phosphate dehydratase activity (1); ATP-dependent NAD(P)H-hydrate dehydratase activity (1); D-glutamate cyclase activity (1); trans-L-3-hydroxyproline dehydratase activity (1); UDP-glucose 4,6-dehydratase activity (1); hydroperoxy icosatetraenoate dehydratase activity (1); glyoxalase (glycolic acid-forming) activity (1)
Aspect: molecular function
Evidence codes: IBA biological aspect of ancestor; IEA electronic annotation

Genes annotated directly (5):
- TGDS (TDP-glucose 4,6-dehydratase): enables, IEA
- ECHDC3 (enoyl-CoA hydratase domain containing 3): enables, IBA
- NAXD (NAD(P)HX dehydratase): enables, IEA
- CA10 (carbonic anhydrase 10): enables, IBA
- L3HYPDH (trans-L-3-hydroxyproline dehydratase): enables, IBA; IEA

Further genes annotated to more specific terms (47):
ACO1, ACO2, APIP, AUH, CA12, CA13, CA14, CA15L, CA2, CA3, CA3A, CA4, CA5A, CA6, CA7, CA8, CA9, CBS, CYLY, DGLUCY, ECHDC2, ECHS1, EHHADH, ENO1, ENO2,
ENO3, ENO4, FASN, FH, GMDS, HACD1, HACD2, HACD3, HACD4, HADHA, HDHD3, HSD17B4, HTD2, IREB2, LOC418114, PARK7, PCBD1, PCBD2, PDDC1, TBXAS1, UROC1, UROS
